Organism: Homo sapiens
Source: TransmiR v3, literature

Activated microRNAs (11):
- hsa-mir-92a-1: PMID 25392304
- hsa-mir-19b-1: PMID 25392304
- hsa-mir-19a: PMID 25392304
- hsa-mir-302d: PMID 24040406
- hsa-mir-302a: feedback loop; PMID 24040406
- hsa-mir-18a: PMID 25392304
- hsa-mir-367: PMID 24040406
- hsa-mir-302b: PMID 24040406
- hsa-mir-20a: PMID 25392304
- hsa-mir-302c: PMID 24040406
- hsa-mir-17: PMID 25392304

Regulated microRNAs, direction not stated (1):
- hsa-mir-302: feedback loop; PMID 22847005

Transcription factor: NANOG (Nanog homeobox)
